Bethlem myopathy 1B
Xenopus laevis, Alliance of Genome Resources disease annotations

A Bethlem myopathy that has material basis in heterozygous, compound heterozygous, or homozygous mutation in the COL6A2 gene on chromosome 21q22.

Identifier: DOID:0061199
Synonyms: BTHLM1B
Parent terms: is a Bethlem myopathy; is a autosomal dominant disease; is a autosomal recessive disease
Evidence codes: IEA electronic annotation

Associated genes (2):
- col6a2.L (collagen, type VI, alpha 2 L homeolog): implicated via orthology, IEA based on COL6A2 (Hsa)
- col6a2.S (collagen, type VI, alpha 2 S homeolog): implicated via orthology, IEA based on COL6A2 (Hsa)
